GO term: acetyl-CoA metabolic process
Species: Mus musculus
Database: Gene Ontology annotations
Description: The chemical reactions and pathways involving acetyl-CoA, a derivative of coenzyme A in which the sulfhydryl group is acetylated; it is a metabolite derived from several pathways (e.g. glycolysis, fatty acid oxidation, amino-acid catabolism) and is further metabolized by the tricarboxylic acid cycle. It is a key intermediate in lipid and terpenoid biosynthesis.
Identifier: GO:0006084
Synonyms: acetyl coenzyme A metabolic process; acetyl coenzyme A metabolism; acetyl-CoA metabolism
Parent terms: is a acyl-CoA metabolic process
Child terms with annotated genes: acetyl-CoA biosynthetic process (16); isopentenyl diphosphate biosynthetic process, mevalonate pathway (6); acetyl-CoA catabolic process (4)
Aspect: biological process
Evidence codes: IBA biological aspect of ancestor; IDA direct assay; IEA electronic annotation; ISO sequence orthology

Genes annotated directly (5):
- Hmgcs2 (3-hydroxy-3-methylglutaryl-Coenzyme A synthase 2): involved in, IEA; IBA; ISO
- Hmgcs1 (3-hydroxy-3-methylglutaryl-Coenzyme A synthase 1): involved in, IEA; IBA
- Acaca (acetyl-Coenzyme A carboxylase alpha): involved in, IDA PMID:20952656
- Acacb (acetyl-Coenzyme A carboxylase beta): involved in, IEA; ISO
- Acot12 (acyl-CoA thioesterase 12): acts upstream of or within, IDA PMID:12545200 | involved in, IBA

Genes annotated directly: involved in, ISO (5):
Acaa2, Acly, Cs, Csl, Fasn

Further genes annotated to more specific terms (23):
- Acat1 (acetyl-Coenzyme A acetyltransferase 1)
- Acat2 (acetyl-Coenzyme A acetyltransferase 2)
- Acss1 (acyl-CoA synthetase short-chain family member 1)
- Acss2 (acyl-CoA synthetase short-chain family member 2)
- Dip2a (disco interacting protein 2 homolog A)
- Dlat (dihydrolipoamide S-acetyltransferase)
- Dld (dihydrolipoamide dehydrogenase)
- Hmgcr (3-hydroxy-3-methylglutaryl-Coenzyme A reductase)
- Mlycd (malonyl-CoA decarboxylase)
- Mpc1 (mitochondrial pyruvate carrier 1)
- Mpc2 (mitochondrial pyruvate carrier 2)
- Mvd (mevalonate (diphospho) decarboxylase)
- Mvk (mevalonate kinase)
- Nme1 (NME/NM23 nucleoside diphosphate kinase 1)
- Nudt7 (nudix hydrolase 7)
- Nudt8 (nudix hydrolase 8)
- Pdha1 (pyruvate dehydrogenase E1 alpha 1)
- Pdha2 (pyruvate dehydrogenase E1 alpha 2)
- Pdhb (pyruvate dehydrogenase (lipoamide) beta)
- Pdhx (pyruvate dehydrogenase complex, component X)
- Pmvk (phosphomevalonate kinase)
- Ppcs (phosphopantothenoylcysteine synthetase)
- Vdac1 (voltage-dependent anion channel 1)
